# icosanoid biosynthetic process

Organism: Candida parapsilosis CDC317
Source: Gene Ontology annotations
Aspect: biological process
Evidence codes: IMP mutant phenotype

The chemical reactions and pathways resulting in the formation of icosanoids, any of a group of C20 polyunsaturated fatty acids.

Genes annotated directly (3):
- POT1 (acetyl-CoA C-acyltransferase): acts upstream of or within, IMP PMID:30052120
- FET3: acts upstream of or within, IMP PMID:30052120
- CPAR2_807710 (uncharacterized protein): acts upstream of or within, IMP PMID:30052120

Identifier: GO:0046456
Synonyms: eicosanoid biosynthesis; eicosanoid biosynthetic process; eoxin biosynthesis; eoxin synthesis; icosanoid anabolism; icosanoid biosynthesis
Parent terms: is a icosanoid metabolic process; is a carboxylic acid biosynthetic process
